# nucleus organization

Organism: Mus musculus
Source: Gene Ontology annotations
Aspect: biological process
Evidence codes: IBA biological aspect of ancestor; IEA electronic annotation; IGI genetic interaction; IMP mutant phenotype; ISO sequence orthology; NAS non-traceable author statement; TAS traceable author statement

A process that is carried out at the cellular level which results in the assembly, arrangement of constituent parts, or disassembly of the nucleus.

Genes annotated directly (19):
- Armc2 (armadillo repeat containing 2): acts upstream of or within, IGI with Cfap44, Cfap43, Ccdc146 PMID:35451961
- Bin1 (bridging integrator 1): involved in, ISO
- Ccdc146 (coiled-coil domain containing 146): acts upstream of or within, IGI with Cfap44, Cfap43, Armc2 PMID:35451961
- Cfap43 (cilia and flagella associated protein 43): acts upstream of or within, IGI with Cfap44, Armc2, Ccdc146 PMID:35451961
- Cfap44 (cilia and flagella associated protein 44): acts upstream of or within, IGI with Cfap43, Armc2, Ccdc146 PMID:35451961
- Chek1 (checkpoint kinase 1): acts upstream of or within, IMP PMID:10859163
- Chmp3 (charged multivesicular body protein 3): involved in, IEA
- Golm1 (golgi membrane protein 1): acts upstream of or within, IMP (occurs in liver) PMID:18830387
- H1f7 (H1.7 linker histone): acts upstream of or within, TAS PMID:18689890
- Irag2 (inositol 1,4,5-triphosphate receptor associated 2): involved in, IMP PMID:29878215
- Lemd3 (LEM domain containing 3): acts upstream of or within, IMP PMID:16943282
- Lmna (lamin A): acts upstream of or within, IMP (occurs in cardiac muscle cell; occurs in left ventricle cardiac muscle) PMID:14755333; IGI with Zmpste24 PMID:16511604
- Map7 (microtubule-associated protein 7): acts upstream of or within, IMP (occurs in spermatid) PMID:10837026
- Plec (plectin): involved in, IMP PMID:26487297
- Prm1 (protamine 1): acts upstream of or within, IMP (occurs in spermatid; occurs in testis) PMID:11326282
- Prm2 (protamine 2): acts upstream of or within, IMP (occurs in spermatid; occurs in testis) PMID:11326282 | involved in, IBA
- Vps4a (vacuolar protein sorting 4A): involved in, NAS PMID:20616062; IEA; ISO
- Vps4b (vacuolar protein sorting 4B): involved in, NAS PMID:20616062; IEA; ISO
- Zmpste24 (zinc metallopeptidase, STE24): acts upstream of or within, IMP PMID:11923874; IMP PMID:16079796; IGI with Lmna PMID:16511604

Genes annotated directly: involved in, IEA; ISO (9):
Chmp7, Wdr73, Chmp2a, Chmp4c, Chmp6, Chmp5, Chmp1b, Chmp2b, Chmp1a

Complexes and other annotated entities (1):
- VPS4A/B complex: involved in, NAS PMID:20616062

Further genes annotated to more specific terms (159):
Spast, Sun1, Dyrk3, Dmpk, Fshr, Nup107, Tor1aip1, Gm21095, Agfg2, Syne1, Ift88, Plk1, Padi4, Gm28102, Nolc1, Dctn1, Rrn3, Selenof, Lmnb2, Emd, Sun2, Ubtf, Nemp1, Atr, Kdm3a,
Brdt, Nup98, Gper1, Pml, Cdk1, Pygo1, Gm29866, Tmem201, Smarca5, Nup133, Cdan1, Ctdnep1, Bend3, Des, Xlr, Gm20890, Tnp1, Gm5935, Tssk6, Gm4297, Brox, Tbpl1, Fxr1, 3830403N18Rik, Akap8l,
Pom121, Rtn4, Chd5, Lmnb1, Fnta, Nup155, Sirt1, Aff2, Sycp1, Gm21996, Cfap61, Gm773, Slc72a1, Gm29554, Slx, Gm2012, Baz2a, Zfp354a, Pafah1b1, Usp36, Cdc25a, Ankle2, Nup205, Celf3, Gm6121,
Gm20911, Gm21117, Serbp1, Reep3, Ets1, Sumo1, Wrap53, Vrk1, Gm5168, Nup35, Rrp8, Cdkn2a, Daxx, Ccdc188, Rnf8, Gm14525, Tmem43, Sf1, Sirt2, Parp11, Gm5169, Wbp2nl, Tnp2, Uspl1, Pes1,
Reep4, Tmf1, Habp4, Srpk2, Gm21858, Ddx11, Polr1b, Tor1b, Agfg1, Seh1l, Tardbp, Gopc, Tsga8, Nup93, Ndel1, Gm5934, Wee2, Epc1, Chmp4b, Dmrtc2, Psme4, H2al2a, Pygo2, Hmgb2, Gm2030,
1700013H16Rik, Gm28919, Usp50, Gm20820, Piwil1, Lemd2, Gm20824, Gm28961, Tpr, Ccer1, Zpr1, Wee1, Nup54, Rps19, Kat5, Gm10488, Icmt, H2bc1, Syne2, Gm1993, Tmem170, Suv39h1, Ahctf1, Nectin2, Ndc1,
Actr6, Gm28510, Banf1, Nup153, Gm29276, Gm21294, Sycp3, Emg1, Tor1a

Identifier: GO:0006997
Synonyms: nuclear organisation; nuclear organization
Parent terms: is a organelle organization
Child terms with annotated genes: nuclear envelope organization (57); nuclear pore organization (16); nucleolus organization (18); spermatid nucleus differentiation (67); spermatid nucleus elongation (6); nuclear body organization (17); female pronucleus assembly (2); male pronucleus assembly (1); nuclear matrix organization (3); nuclear pore localization (5)
